ALDH3B1
Homo sapiens, Harmonizome dataset Pathway Commons Protein-Protein Interactions

aldehyde dehydrogenase 3 family, member B1. This gene encodes a member of the aldehyde dehydrogenase protein family. Aldehyde dehydrogenases are a family of isozymes that may play a major role in the detoxification of aldehydes generated by alcohol metabolism and lipid peroxidation. The encoded protein is able to oxidize long-chain fatty aldehydes in vitro, and may play a role in protection from oxidative stress. Alternative splicing results in multiple transcript variants. [provided by RefSeq, Feb 2014] (NCBI Entrez Gene Database, 221)

Link: http://www.ncbi.nlm.nih.gov/gene/221
Set type: interacting protein
Association: protein-protein associations from low-throughput or high-throughput protein-protein interaction data
Measurement: association by data aggregation

Genes (10):
- UBC (ubiquitin C)
- SHCBP1 (SHC binding and spindle associated 1)
- DDX49 (DEAD-box helicase 49)
- BAG3 (BAG cochaperone 3)
- NOS2 (nitric oxide synthase 2)
- GPC5 (glypican 5)
- HNF4A (hepatocyte nuclear factor 4 alpha)
- PDIA4 (protein disulfide isomerase family A member 4)
- KIF23 (kinesin family member 23)
- RACGAP1 (Rac GTPase activating protein 1)
